Phenotype: abdominal 2 lateral adult muscle precursor cell
Species: Drosophila melanogaster
Database: FlyBase phenotype annotations (phenotypic class, or the anatomical structure affected)
Description: Any abdominal lateral adult muscle precursor cell (FBbt:00003243) that is part of some abdominal segment 2 (FBbt:00000023).
Identifier: FBbt:00003245
Synonyms: lateral adult muscle precursor cluster abdominal 2
Parent terms: is a abdominal lateral adult muscle precursor cell; part of abdominal segment 2

Genes whose perturbation gives this phenotype (2):
- insc (inscuteable): insc<8> PMID:9428422
- numb (numb): numb<1> PMID:9716535; numb<1> PMID:9428422
